Organism: Rattus norvegicus
Source: Gene Ontology annotations
Aspect: cellular component
Evidence codes: IBA biological aspect of ancestor; IEA electronic annotation; ISO sequence orthology; ISS sequence or structural similarity

Genes annotated directly (3):
- Cep192 (centrosomal protein 192): is active in, IBA | located in, IEA; ISO
- Cdk5rap2 (CDK5 regulatory subunit associated protein 2): is active in, IBA | located in, ISS; IEA; ISO
- Dyrk3 (dual specificity tyrosine phosphorylation regulated kinase 3): located in, ISS; ISO

Genes annotated directly: located in, IEA; ISO (8):
Tnks2, Tubg1, Cep85l, Nek1, Pcm1, Hook3, Cep85, Nin

Genes annotated directly: located in, ISO (13):
Bbs4, Pcnt, Akap9, Tiam1, Kansl1, Tubg2, Lck, Rac1, Bbs9, Rabl2, Tcp1, Nedd1, Dync2i1

GO term: pericentriolar material
A network of small fibers that surrounds the centrioles in cells; contains the microtubule nucleating activity of the centrosome.
Identifier: GO:0000242
Parent terms: is a cellular anatomical structure; part of centrosome
